long term plate tap habituation variant
Caenorhabditis elegans, WormBase phenotype annotations

Any variation in the decrease in a behavioral response to a repeated plate tap stimulus compared to control, over the long term. Long-term memory is memory that lasts for hours to days after the learning (training) event(s).

Identifier: WBPhenotype:0002594
Parent terms: is a plate tap habituation variant; is a long-term habituation phenotype

Genes whose perturbation gives this phenotype (1):
- glr-1 (Glutamate receptor 1): (allele) WBPaper00006159
